choanal atresia
Homo sapiens, Harmonizome dataset DISEASES Text-mining Gene-Disease Association Evidence Scores

OMIM mapping confirmed by DO. [SN]. (Human Disease Ontology, DOID_9574)

Set type: disease
Association: gene-disease associations from automated text-mining of biomedical literature
Measurement: association by text-mining

Genes (69):
CHD7 FOXE1 DHX29 EFTUD2 MOCS3 UBXN11 BCAS4 CHD2 PTPN14 ATP8A2 DDX24 TCOF1 FGFR2 SHH DPM1 KDM2B CHD1L SNX9 SPINT2 HOXA2 TBX22 FGFR3 MMP23B HIRA TAC3
CYP51A1 PTER FAM20C ADNP SIX6 IGBP1 GJA3 TACR3 PROKR2 SIX4 ATP6V0A2 ELF3 FGF9 PROK2 HOXA1 MED12 BMP4 SIX3 SALL4 SIX1 KISS1R KISS1 F13A1 CYP21A2 TBX1
FGF8 RTN4R FGFR1 ANOS1 TPO ZEB2 WNT1 POR FLT4 FGF19 GJB6 CLDN7 FLNA PTPA NOTCH1 GJB2 PTPN3 GNAS PAX2
